CG11414
Drosophila melanogaster, FlyEnrichr library GO Molecular Function 2018

Set type: genes annotated to a Gene Ontology molecular function

Genes (70):
- mura (murashka)
- CG8141 (uncharacterized protein)
- dsx (doublesex)
- CG9119 (uncharacterized protein)
- CG9806 (uncharacterized protein)
- Lpt (Lost PHDs of trr)
- CG32369 (uncharacterized protein)
- CG13605 (uncharacterized protein)
- hiw (highwire)
- Trc8 (TRC8 ring finger protein)
- CG4325 (uncharacterized protein)
- CG16781 (uncharacterized protein)
- sinah (sina homologue)
- mdlc (midlife crisis)
- CG31233 (uncharacterized protein)
- Kpc1 (Kip1 ubiquitination-promoting complex subunit 1)
- bon (bonus)
- Traf6 (TNF-receptor-associated factor 6)
- bor (belphegor)
- CAHbeta (Carbonic anhydrase beta)
- roq (roquin)
- CG9014 (uncharacterized protein)
- Sod1 (Superoxide dismutase 1)
- ari-2 (ariadne 2)
- Deaf1 (Deformed epidermal autoregulatory factor-1)
- CG5071 (uncharacterized protein)
- CG15011 (uncharacterized protein)
- CG6071 (uncharacterized protein)
- SelR (Selenoprotein R)
- nvy (nervy)
- Blm (Bloom syndrome helicase)
- l(3)73Ah (lethal (3) 73Ah)
- qin (qin)
- SmydA-2 (SET and MYND domain containing, arthropod-specific, member 2)
- CG17991 (uncharacterized protein)
- Pex2 (Peroxin 2)
- CG4467 (uncharacterized protein)
- CG5555 (uncharacterized protein)
- nenya (nenya)
- Ltn1 (Listerin E3 ubiquitin protein ligase 1)
- Su(z)2 (Suppressor of zeste 2)
- CG32473 (uncharacterized protein)
- CG8569 (uncharacterized protein)
- Mkrn1 (Makorin 1)
- ari-1 (ariadne 1)
- elgi (early girl)
- SmydA-1 (SET and MYND domain containing, arthropod-specific, member 1)
- DhpD (Dihydropterin deaminase)
- dor (deep orange)
- Sod3 (Superoxide dismutase 3)
- Cbl (Cbl proto-oncogene)
- CG9215 (uncharacterized protein)
- nopo (no poles)
- CG7376 (uncharacterized protein)
- Rchy1 (Ring finger and CHY zinc finger domain containing 1)
- CG2111 (uncharacterized protein)
- mus302 (mutagen-sensitive 302)
- Roc2 (Regulator of cullins 2)
- Polr2L (RNA polymerase II, I and III subunit L)
- Kots (Kotsubu)
- Zmynd8 (Zinc finger MYND-type containing 8)
- CG34308 (uncharacterized protein)
- lt (light)
- CG10916 (uncharacterized protein)
- CG15814 (uncharacterized protein)
- trx (trithorax)
- Ubr1 (Ubr1 ubiquitin ligase)
- Ubr3 (Ubr3 ubiquitin ligase)
- CG12099 (uncharacterized protein)
- CG2617 (uncharacterized protein)
